Relations of Homo sapiens BTNL8 in curated interaction databases, through Pathway Commons

BTNL8 interacts with ATRN (IntAct/BioGRID) [PMID 26186194, 28514442, 33961781]; BTNL3 (IntAct) [PMID 29339503]; CACNA2D1 (IntAct/BioGRID) [PMID 26186194, 28514442]; CACNA2D2 (IntAct/BioGRID) [PMID 26186194, 28514442, 33961781]; CLDN5 (IntAct/BioGRID) [PMID 32296183]; CNNM1 (IntAct/BioGRID) [PMID 26186194, 28514442, 33961781]; CNNM2 (BioGRID) [PMID 26186194, 33961781]; CNTNAP3 (IntAct/BioGRID) [PMID 26186194, 28514442, 33961781]; DNAJC16 (IntAct/BioGRID) [PMID 26186194, 28514442, 33961781]; GLRB (IntAct/BioGRID) [PMID 26186194, 28514442, 33961781]; HHLA2 (IntAct/BioGRID) [PMID 32296183]; IFNGR2 (IntAct/BioGRID) [PMID 32296183]; ITGA2 (IntAct/BioGRID) [PMID 26186194, 28514442, 33961781]; ITGA4 (IntAct/BioGRID) [PMID 26186194, 28514442, 33961781]; ITGA6 (IntAct/BioGRID) [PMID 26186194, 28514442, 33961781]; ITGA7 (IntAct/BioGRID) [PMID 26186194, 28514442, 33961781]; ITGA8 (IntAct/BioGRID) [PMID 26186194, 28514442, 33961781]; LEPR (IntAct/BioGRID) [PMID 26186194, 28514442, 33961781]; LNPEP (IntAct/BioGRID) [PMID 26186194, 28514442, 33961781]; MFAP3 (IntAct/BioGRID) [PMID 26186194, 28514442, 33961781]; MGRN1 (IntAct/BioGRID) [PMID 26186194, 28514442, 33961781]; MILR1 (IntAct/BioGRID) [PMID 32296183]; MR1 (BioGRID) [PMID 26186194, 33961781]; NETO2 (IntAct/BioGRID) [PMID 26186194, 28514442, 33961781]; NHLRC3 (BioGRID) [PMID 26186194].
BTNL8 interacts with OSBP (IntAct/BioGRID) [PMID 26186194, 28514442, 33961781]; OSBP2 (IntAct/BioGRID) [PMID 26186194, 28514442, 33961781]; PGAP1 (BioGRID) [PMID 26186194]; PLXNB2 (IntAct/BioGRID) [PMID 26186194, 28514442]; POMT1 (BioGRID) [PMID 26186194]; PTGFRN (IntAct/BioGRID) [PMID 26186194, 28514442]; PTK7 (BioGRID) [PMID 26186194, 33961781]; RHBDD1 (BioGRID) [PMID 26186194, 33961781]; RNF130 (IntAct/BioGRID) [PMID 26186194, 28514442, 33961781]; RNF149 (IntAct/BioGRID) [PMID 26186194, 28514442, 33961781]; SCAP (BioGRID) [PMID 26186194]; SCARB1 (IntAct/BioGRID) [PMID 26186194, 28514442, 33961781]; TCTN2 (IntAct/BioGRID) [PMID 26186194, 28514442, 33961781]; TFF1 (IntAct/BioGRID) [PMID 21982860]; TM2D3 (IntAct/BioGRID) [PMID 26186194, 28514442]; TMEM106B (IntAct/BioGRID) [PMID 26186194, 28514442, 33961781]; TMEM131L (IntAct/BioGRID) [PMID 26186194, 28514442, 33961781]; TMEM219 (IntAct/BioGRID) [PMID 26186194, 28514442]; TMEM231 (IntAct/BioGRID) [PMID 26186194, 28514442, 33961781]; TMEM39A (BioGRID) [PMID 26186194]; TMEM87A (IntAct/BioGRID) [PMID 26186194, 28514442]; TMEM87B (BioGRID) [PMID 26186194].